Alveolar capillary dysplasia
Homo sapiens, DisGeNET, all sources

UMLS: C2677362
Class: Congenital Abnormality

Score 0.3 or more (2):
- FOXF1 (forkhead box F1)
- STRA6 (signaling receptor and transporter of retinol STRA6)

Score below 0.1, mostly text-mined (5):
ABCA3, FOXC2, SFTPB, STAT3, ANKRD11
